PMC4317839-cas0105-0537-sd6.xls-Table S3-B-Table S3-B Genes Up-Regulated In EBV - DLBCL
Homo sapiens, Enrichr library Rummagene signatures

Study: PMC4317839
Set type: gene sets mined from supplementary tables of open-access papers
Resource: https://rummagene.com/

Labelled up (603):
AAMP, ABRAXAS1, ACD, ACTR1A, ACTR3B, ACVR2B, ACY1, ADAT3, ADIPOQ, AFG3L2, AGBL5, AHCY, AKR7A2, AKR7A3, AKR7L, AKT1, AKT2, ALKBH6, ANAPC2, ANKFN1, ANKLE1, ANKRD54, ANP32B, ANP32E, AP3D1,
AP3M1, AP3M2, APEH, APOM, ARHGAP19, ARHGDIA, ARHGEF39, ARID2, ARL13B, ARL3, ARMC6, ASB6, ASF1B, ASRGL1, ATAD3A, ATAD3B, ATAD3C, ATP13A3, ATP2A1, ATP9B, ATPAF1, ATRIP, AURKB, BAP1, BBS9,
BCAT2, BCKDHB, BCL2L12, BCL2L13, BDH1, BLTP3A, BMPR1A, BRINP3, BTF3, BTG3, BUB3, BZW2, CACNB2, CAD, CAMSAP3, CAPZA1, CASC3, CASP2, CBX8, CC2D1A, CCDC117, CCDC24, CCDC71, CCDC86, CCHCR1,
CCNF, CDC20, CDC25A, CDCA2, CDCA3, CDCA7L, CDIN1, CDIPT, CDK5, CDK9, CDT1, CENPL, CENPO, CEP104, CEP20, CEP44, CEP55, CEP85, CFAP97, CHERP, CHMP1A, CHST10, CHTF18, CIP2A, CKAP2,
CLASP2, CLCN2, CLINT1, CLPTM1L, CMTM8, CNNM1, CNTROB, COQ8B, CPSF6, CPTP, CREBZF, CSNK1E, CSNK2B, CSTF3, CTDP1, CTDSPL2, CTU1, CXXC1, CYB5R3, DAP, DBF4, DBP, DCAF7, DCAKD, DCTN5,
DDC, DDX11, DDX11L8, DDX12P, DDX49, DDX54, DECR2, DENND1A, DEPDC1B, DHFR, DHFR2, DHX30, DHX38, DHX9, DIMT1, DLST, DMAC2, DMD, DNAAF10, DNAAF5, DNAJA3, DNAJC11, DOLPP1, DTYMK, DUS3L,
DVL1, DVL1P1, DYM, DYNC2I2, E4F1, ECH1, ECT2, EDC4, EID2B, EIF3B, EIF4G1, ELAC2, ELP4, EMC1, EPB41L1, EPN1, ERAL1, ERCC2, ESPL1, EWSR1, EXOSC5, EXTL2, FAAP24, FADD, FADS2,
FAM222A, FANCC, FANCD2, FANCI, FARSA, FASN, FBXL6, FBXL8, FBXO21, FBXW9, FEN1, FIGNL1, FKBP4, FLYWCH1, FOXRED2, FPGS, FTSJ1, FZR1, GAB1, GEMIN4, GIT1, GMFB, GNB1, GOT2, GRIK2,
GRWD1, GTF2H4, GTF3C5, GTPBP6, GTSE1, GUCD1, H2BC26, HACD3, HASPIN, HCFC1, HCN3, HDHD2, HGH1, HJURP, HMGA1, HMGB1, HNRNPA0, HNRNPA1, HNRNPA1L2, HNRNPA1L3, HNRNPL, HNRNPR, HOXB13, HRAS, HROB,
HSPA8, HSPBP1, IFRD2, IFT122, IFT80, IGF1R, IGHMBP2, ILF3, INCENP, ING1, ING5, INTS11, INTS5, IPO11, IPO4, IPO7, IQCC, ISL2, ITPK1, JMJD4, KAT8, KATNB1, KCNJ12, KCNJ18, KCTD10,
KEAP1, KIF11, KIF20A, KIF22, KIF3C, KIF7, KITLG, KLC4, KLHDC3, KLHL17, KLHL8, KLK1, KMT5A, KNL1, KNTC1, KPTN, KRABD3, KYAT1, LARP4, LBR, LHPP, LIG1, LIG3, LIN7B, LLGL1,
LNPK, LNX2, LONP1, LRFN3, LRFN4, LRRC34, LRRC47, LRRC57, LRTOMT, LSG1, LSM12, LUC7L2, LYPLA2, MAPK3, MAPKAP1, MAPKAPK3, MAST1, MAZ, MBD1, MCM3, MCM7, MDH2, MEAF6, MED24, MED25,
MED26, MED29, METAP1, METTL22, METTL27, MEX3C, MEX3D, MGME1, MGST1, MID1IP1, MIS18A, MLLT1, MMACHC, MOG, MPHOSPH10, MRPL4, MRPS2, MSTO1, MTMR12, MUTYH, MVK, MYBL2, MZT2A, MZT2B, NAA35,
NABP2, NAF1, NAP1L1, NAPA, NAT14, NCAPD2, NCAPG2, NCAPH2, NCOA5, NDC1, NDC80, NELFCD, NFYC, NIPSNAP3A, NIPSNAP3B, NKD2, NME7, NOB1, NOC2L, NOL6, NOP56, NPRL3, NR2F6, NUBPL, NUCKS1,
NUDC, NUDT8, NUP205, NUSAP1, OBI1, PAFAH1B3, PAK2, PAK4, PAQR4, PARM1, PARS2, PAXIP1, PBLD, PCCB, PCDH19, PDXP, PES1, PEX14, PEX5, PFAS, PGAM5, PHF12, PHF13, PHF14, PHYHD1,
PHYHIPL, PIF1, PIGW, PIH1D1, PIP4K2B, PKMYT1, PKN3, PLEKHA5, PLK1, PLXNB1, PMPCA, POC1A, POFUT2, POLA2, POLD1, POLD2, POLDIP3, POLE, POLR2E, POLR3H, POLRMT, POMGNT2, PPAN, PPAN-P2RY11, PPFIA3,
PPHLN1, PPM1G, PPP1R16A, PPP2R1A, PPP2R3B, PPP2R5D, PREB, PRMT1, PRMT5, PRMT7, PRSS27, PSMD2, PSMD3, PSME3, PSMG2, PSRC1, PUDP, PYCR3, RAB40A, RAB40AL, RAB40B, RAB40C, RAD21, RAD9A, RANGAP1,
RBM12, RBM15B, RBMX, RECQL4, REPS2, RFNG, RGMB, RHBDD3, RHNO1, RHPN1, RIBC2, RING1, RMI1, RNF123, RPL27A, RPL28, RPRD1A, RRP9, RRS1, RSL1D1, RUVBL1, RUVBL2, SAE1, SAMM50, SAPCD2,
SBNO1, SCAP, SCD, SCMH1, SCML2, SCYL2, SDHA, SEC13, SEC24C, SEH1L, SEPHS1, SF3A2, SF3B3, SGO1, SHISA5, SHMT2, SLC12A7, SLC25A10, SLC25A41, SLC26A6, SLC4A2, SLC7A1, SLC7A5, SMARCD1, SMN1,
SMN2, SMPD4, SNAPC2, SNRNP48, SNX15, SOCS4, SOSTDC1, SPATA2, SREK1IP1, SRM, SRSF1, SRSF10, SRSF9, STK11, STK35, STOML1, STXBP1, SUV39H1, TAC3, TACC3, TBL1XR1, TBL3, TCEA1, TCF19, TCFL5,
TELO2, TERT, THEM6, THOC5, TIGD5, TIMELESS, TIMM44, TMEM109, TMEM143, TMEM230, TMEM263, TMEM97, TMPO, TMTC4, TOMM20, TOMM34, TOMM40, TOMT, TOP1MT, TPGS2, TPTEP2-CSNK1E, TRAF7, TRAP1, TRIB3, TRIM32,
TRIM46, TRIOBP, TTI1, TTLL12, TUBA1A, TUBA1C, TUBB3, TUBB4B, TUBB6, TUBG1, TUBG2, TULP3, TUT1, TXLNA, TXNL4B, TYK2, UBA1, UBE2K, UBE2S, UBE3A, UBL4A, UBL7, UBQLN4, UBTD2, UBXN10,
UCKL1, UHRF1, UNC119B, URGCP, URI1, URM1, USB1, USP1, USP14, USP44, USP5, UTP11, UTP4, VCP, WDR19, WDR25, WDR3, WDR4, WDR62, WDR77, WDR83, WDR90, WRAP53, WWOX, XAB2,
XPO1, YBX1, YDJC, YTHDF2, YWHAG, ZBTB7C, ZC3HAV1L, ZFR, ZIC5, ZKSCAN2, ZMYND19, ZNF174, ZNF180, ZNF23, ZNF282, ZNF408, ZNF428, ZNF569, ZNF574, ZNF580, ZNF606, ZNF644, ZNF653, ZNF768, ZNF777,
ZNF880, ZRANB2, ZSCAN18
